Organism: Homo sapiens
Source: miEAA, miRPathDB GO Biological process mature

microRNAs (6):
hsa-miR-1181 hsa-miR-135a-5p hsa-miR-205-5p hsa-miR-221-3p hsa-miR-223-3p hsa-miR-29b-1-5p

microRNA set: growth hormone receptor signaling pathway
